KRT28 (Homo sapiens): relations recorded in curated interaction databases

KRT28 interacts with ABI3 (IntAct/BioGRID) [PMID 32296183]; CCDC196 (IntAct/BioGRID) [PMID 32296183]; DEUP1 (IntAct/BioGRID) [PMID 32296183]; HEXIM1 (BioGRID) [PMID 29845934]; KRT1 (IntAct/BioGRID) [PMID 32296183]; KRT3 (IntAct/BioGRID) [PMID 32296183]; KRT4 (IntAct/BioGRID) [PMID 32296183]; KRT5 (IntAct/BioGRID) [PMID 32296183]; KRT6A (IntAct/BioGRID) [PMID 32296183]; KRT6B (IntAct/BioGRID) [PMID 32296183]; KRT71 (IntAct/BioGRID) [PMID 32296183]; KRT79 (IntAct/BioGRID) [PMID 32296183]; KRT8 (IntAct/BioGRID) [PMID 32296183]; KRT80 (IntAct/BioGRID) [PMID 32296183]; KRT81 (IntAct/BioGRID) [PMID 32296183]; KRT86 (IntAct/BioGRID) [PMID 32296183]; LARP7 (BioGRID) [PMID 29845934]; MEPCE (BioGRID) [PMID 29845934]; NUP58 (IntAct/BioGRID) [PMID 32296183]; PPIB (IntAct/BioGRID) [PMID 30021884]; RNF123 (BioGRID) [PMID 29676528]; SLC16A11 (IntAct) [PMID 28666119]; UCHL5 (BioGRID) [PMID 21800051]; USHBP1 (IntAct/BioGRID) [PMID 32296183]; WASHC1 (BioGRID) [PMID 32296183].
KRT28 interacts with YAP1 (IntAct) [PMID 28514442].